# PMC6912064-CAM4-8-7669-s002.docx-0-ABL1 ABL1

Organism: Homo sapiens
Source: Enrichr library Rummagene kinases
Set type: gene sets mined from supplementary tables of open-access papers
Resource: https://rummagene.com/

Genes (33):
AXL BCL2 AKT3 APOBEC3G APOBEC3F AR ARID2 ARAF ACVR2A ABL2 AXIN2 B2M AKT1 BARD1 APOBEC3H AKT2 BAP1 ATR ARID1B BCOR ATRX AMER1 ATM ALK AXIN1
APC BCL6 ACVR1B ASXL1 APOBEC3B BCL2L11 APOBEC3D ARID1A

Study: PMC6912064
